Geleophysic dysplasia ORPHA:2623
Homo sapiens, Enrichr library Orphanet Augmented 2021

Set type: genes associated with a disease
Resource: http://www.orphadata.org/

Genes (103):
COL14A1, PRRX1, SGCD, PAMR1, POSTN, GALNT15, FNDC1, SLIT3, PHLDB1, DKK3, CLEC14A, COL5A1, CRYAB, CCN4, FBLN2, CXCL12, LDB2, AEBP1, DCN, ADAM33, COL6A1, SULF1, C1S, PKD1, SYNPO,
DAAM2, ROBO4, DDR2, ADGRL4, TNS2, RASL12, SSC5D, THBS2, MXRA8, TEK, LMOD1, RHOJ, FBN1, PODN, COL4A2, PTH1R, EMILIN1, LTBP3, LAMA4, HTRA1, ABCA8, PPP1R3C, MFAP4, COL1A1, TNXB,
NID2, THY1, COL5A3, PDGFRA, ACTA2, ADAMTS2, LRP1, EFEMP2, COL1A2, ANGPTL2, COL3A1, FAP, AQP1, COL16A1, SVEP1, EDNRA, ISLR, SOD3, FIBIN, ARHGEF17, COL6A2, FAT4, FN1, ADAMTSL2, CDH11,
FBXL7, FMOD, COL5A2, ELN, HSPG2, LUM, C1QTNF5, PDGFRB, BGN, MMP2, HSPB6, ADAMTSL1, KIAA1755, C1R, JCAD, DPT, IGFBP5, C1QTNF1, MRGPRF, LAMA2, COL6A3, ADGRA2, PDZRN3, MXRA5, COL12A1,
DENND2B, NPR2, COL4A1
